# L-cysteine:2-oxoglutarate transaminase activity

Organism: Drosophila melanogaster
Source: Gene Ontology annotations
Aspect: molecular function
Evidence codes: IBA biological aspect of ancestor; IEA electronic annotation

Catalysis of the reaction: L-cysteine + 2-oxoglutarate = 2-oxo-3-sulfanylpropanoate + L-glutamate.

Genes annotated directly (2):
- Cisd2 (CDGSH iron sulfur domain 2): enables, IBA
- Got1 (Glutamate oxaloacetate transaminase 1): enables, IEA

Identifier: GO:0047801
Synonyms: cysteine transaminase activity; L-cysteine:2-oxoglutarate aminotransferase activity
Parent terms: is a amino acid transaminase activity
